# complement receptor mediated signaling pathway

Organism: Danio rerio
Source: Gene Ontology annotations
Aspect: biological process
Evidence codes: IBA biological aspect of ancestor; IEA electronic annotation

The series of molecular signals generated as a consequence of a component of the complement pathway binding to a complement receptor. Such components include both whole complement proteins and fragments of complement proteins generated through the activity of the complement pathway.

Genes annotated directly (1):
- cmklr2 (chemerin chemokine-like receptor 2): involved in, IEA

Genes annotated directly: involved in, IBA (12):
- fpr1 (formyl peptide receptor 1)
- si:dkey-42l23.7 (si:dkey-42l23.7)
- si:dkey-117a8.1 (si:dkey-117a8.1)
- si:dkey-42l23.5 (si:dkey-42l23.5)
- cmklrl2 (chemokine-like receptor 1 like 2)
- c5ar1 (complement C5a receptor 1)
- si:ch73-160i9.3 (si:ch73-160i9.3)
- si:dkey-211g8.1 (si:dkey-211g8.1)
- si:ch211-171h4.6 (si:ch211-171h4.6)
- si:dkey-42l23.4 (si:dkey-42l23.4)
- cmklr1l1 (chemokine-like receptor 1 like 1)
- si:ch73-160i9.1 (si:ch73-160i9.1)

Identifier: GO:0002430
Synonyms: complement receptor mediated signalling pathway
Parent terms: is a immune response-activating cell surface receptor signaling pathway
Child terms with annotated genes: complement component C5a signaling pathway (1)
